morphogenesis of embryonic epithelium (GO:0016331)
Mus musculus, miEAA, GO Annotations indirect mature

microRNAs (20):
mmu-miR-1197-3p, mmu-miR-185-5p, mmu-miR-200a-3p, mmu-miR-203-5p, mmu-miR-324-3p, mmu-miR-329-3p, mmu-miR-338-3p, mmu-miR-34b-5p, mmu-miR-362-3p, mmu-miR-362-5p, mmu-miR-434-3p, mmu-miR-466f-3p, mmu-miR-466i-3p, mmu-miR-466m-3p, mmu-miR-466o-3p, mmu-miR-494-3p, mmu-miR-680, mmu-miR-690, mmu-miR-758-3p, mmu-miR-9-5p
